Set: mat1a
Organism: Homo sapiens
Source: Harmonizome dataset GeneRIF Biological Term Annotations
Set type: biological term
Association: gene-biological term associations from literature-supported statements describing functions of genes
Measurement: association by literature curation
methionine adenosyltransferase I, alpha. This gene catalyzes a two-step reaction that involves the transfer of the adenosyl moiety of ATP to methionine to form S-adenosylmethionine and tripolyphosphate, which is subsequently cleaved to PPi and Pi. S-adenosylmethionine is the source of methyl groups for most biological methylations. The encoded protein is found as a homotetramer (MAT I) or a homodimer (MAT III) whereas a third form, MAT II (gamma), is encoded by the MAT2A gene. Mutations in this gene are associated with methionine adenosyltransferase deficiency. [provided by RefSeq, Jul 2008] (NCBI Entrez Gene Database, 4143)

Genes (5):
- APEX1 (apurinic/apyrimidinic endodeoxyribonuclease 1)
- DDX3X (DEAD-box helicase 3 X-linked)
- GNMT (glycine N-methyltransferase)
- MAT1A (methionine adenosyltransferase 1A)
- MAT2A (methionine adenosyltransferase 2A)
